Gene set: Adiponectin Measurement
Species: Homo sapiens
Database: Harmonizome dataset DisGeNET Gene-Phenotype Associations
Description: Adiponectin measurement is a measurement of the circulating hormone adiponectin in serum. Adiponectin regulated modulates glucose regulation and fatty acid catabolism. Adiponectin levels have been shown to beinversely correlated with with the risk of type 2 diabetes, coronary artery disease, stroke, and several metabolic traits. (Experimental Factor Ontology, EFO_0004502)
Link: https://www.disgenet.org/browser/0/1/0/C2700366
Set type: phenotype
Association: gene-phenotype associations curated from genetic association studies
Measurement: genetic association by data aggregation from genome-wide association and other genetic association studies

Genes (21):
ADIPOQ, ANKRD28, AOPEP, ARL15, ATP6V0A2, CDH13, CEP295NL, CMIP, EIF4A2, FAM107A, FSTL4, GNL3, MARCHF1, NCOA5, PBRM1, PEPD, RFLNA, ST6GAL1, ST6GALNAC3, TIMP2, ZNF664
